Gene list: NCIH441
Species: Homo sapiens
Database: Harmonizome dataset Achilles Cell Line Gene Essentiality Profiles
Set type: cell line
Association: gene-cell line associations by sensitivity of cell line to gene knockdown
Measurement: relative cell proliferation

Increased fitness (305):
SLC39A5, PCDHGA5, LSM6, DBN1, EFHD1, GNAI2, TMEFF2, CDH6, PTPRCAP, TSPOAP1, KDM5D, ITPR3, POLB, SCN1B, CHFR, ZNF382, TASP1, SERPINA12, KRT6A, SEM1, TCOF1, CD163, LRRFIP2, YPEL2, NTRK3,
HLA-DRB4, WDR90, ZNF154, KRT79, NINJ1, ZNF324, WWTR1, CD209, ZNF48, INHBB, SLC31A1, LAD1, RBM5, MYB, GOLGA4, PSMD2, C5AR1, WEE1, FDX1, RHOT1, MBIP, SLC35B4, FOXK2, PLOD3, AP3S2,
ZNF600, MIF, PTGR1, PAX8, MEST, OR6B3, COX7A1, TIMM8A, THOC6, PTGS1, RBM26, TCEA3, HLA-DRB6, PGP, ECE1, SCN5A, SLC28A1, MDC1, LYAR, PSMC1, TNPO1, ADGRE3, ZSCAN10, CENPA, EGFL6,
EML2, SLC37A2, SIN3A, NLRP12, RPS3, RHBDD3, ZBTB3, RAP1B, PLA2G7, MTHFD1L, HOXA10, INTS12, ETV6, PCDH11Y, TGFB1I1, PDHA1, LEO1, TRIML1, BRCA1, GPR107, APOA5, PPRC1, FBP2, FAS, OCM,
CSF2RA, NAPEPLD, YEATS4, WNT5A, ANTXR2, VAMP7, XBP1, RABIF, NKIRAS2, MCM6, MAD1L1, SMPDL3B, GCLC, HLA-DRB1, ARHGAP1, PGRMC2, TCERG1L, ZNF25, AADAC, PTGIR, HPR, KCNJ15, GCKR, TRIR, GOPC,
ALDOA, ZNF766, SF3A1, ABHD13, UBE2J2, EXOSC8, CCT5, ST13P4, ATP6V0D2, PIK3R5, CYP26A1, ADARB2, AJAP1, ZNF610, BCAT1, SSBP2, KLRC2, MLEC, GALNT6, SRSF1, BTK, KDM4A, BCAR3, LRPPRC, TPK1,
SLC19A3, SULT1C4, RAP1GDS1, CACNG2, BCLAF3, HAS1, MMP15, SULT1C2, STX1B, SLC10A1, PCDHGB3, NAALAD2, GYS2, ZNF35, ITGAL, SENP5, ACAT2, PCDH11X, CLXN, DHX15, TNIP1, TAP2, CELSR1, GUK1, ARHGEF12,
POLDIP3, MAD2L1, CD109, SLC28A3, DDIT4, OPN1LW, RALBP1, VHLL, PCDHGA2, NGF, KNG1, TK1, EEF1D, OR5M1, PHKA1, ANXA4, KIF5A, SLITRK4, ADAMTS6, ADCY2, NHLH2, RGS11, BMP7, YAP1, BPNT2,
TFB1M, BCL2L13, ZNF792, SRSF4, ZNRF2, ITGA3, ERCC6, CPSF2, LSR, RPL22, APAF1, ADGRD2, SIAE, HIPK1, SSX7, MNX1, BDH2, SLC7A2, PPT2, EPC1, GEN1, TUFT1, ATP5F1C, SLC17A7, IDH3G,
PDE12, CARM1, OR4K17, THRAP3, INPP5F, SHPRH, HS6ST1, RAB1B, BBS1, CALN1, SOS2, C1QA, SLC15A4, CLK1, USP18, KRT17, TESMIN, GTPBP1, RHBDL1, GH1, IKZF4, NKX2-2, GLT8D1, COG3, CX3CL1,
CLTA, KRT24, TXNDC15, BRWD1, MAB21L2, ASPH, OR13A1, NIN, KDM3A, SDS, PPFIA1, LRP3, P2RY10, POLG2, ALDH1B1, PEX1, OR7E5P, SIRT1, ACHE, SLC30A8, NEK2, EFCAB11, SRBD1, PMF1, QDPR,
LHX5, ACYP1, MS4A6E, LANCL2, ITGAM, TEAD3, DBH, ALDH1A3, RNF19B, FNDC3B, GDPD5, WDR44, GALNT13, DIP2A, TM9SF3, PDE7B, CNOT7, OR51T1, USP32, PDP1, BBX, TMED2, RNASE8, PGM3, CDKL3,
ANK3, STEAP3, GPR160, MECP2, ZNF398

Decreased fitness (275):
TP53BP1, EAF2, CLDN3, SLC39A4, ERVFRD-1, DDX19B, UBE2A, POU1F1, VEZF1, POFUT2, RAB7A, INA, PIR, TNFRSF8, RAB11A, GZMM, ILF2, TGM5, BCORL1, TCEAL1, NAT8B, TMED10, BACH1, TRIM25, ITGA7,
HNRNPA3, PDIA6, DDX60, PLOD2, IGF2BP1, CLCNKB, RAD52, GTPBP4, HNRNPA3P1, PRDM11, PSKH1, ZNF275, PTPRN2, NEUROG2, ENPP6, KISS1R, MYEF2, SLC6A10P, KCNE2, AKAP14, DPRX, PIK3C2G, TMEM9, ATP8A2, NUCB1,
MRC2, PSMB2, PON1, KCNJ5-AS1, PRKAB2, DHRS4L1, POU2AF1, ELP1, OR2L3, GRINA, DTX2, ST8SIA6, SLC25A12, NOTCH3, CAPSL, GBX1, PSMA4, KDM4C, SLC16A9, CDK18, NFX1, CARD14, DLL3, H2AC16, GSK3B,
TAS2R4, SORD, PFN4, GOT2, B3GNT4, PPP1R15B, ALX3, ACVR2B, MT1F, PLAU, HLA-DRB5, INPP5A, RNF34, VILL, UBC, EPHA7, HPCAL1, COXFA4L2, ALG10B, CERS5, PIP4K2C, DTX1, ANKRD29, CACNA2D4, PSMA1,
TRAF3, TLE3, LOC729739, DRD3, BAG2, ZNF479, CHD9, RBM39, LUC7L2, UBE2G1, CHEK2, DCLK3, ALG1, ZNF721, RNF148, PARP16, GDF11, ZNF267, YBX1, RNASE4, TCF19, APOC3, SKIL, HLA-C, IFI16,
SLC6A8, CXCL6, SLX9, TBX4, PECR, RAB31, MXRA5, AGAP5, RANBP9, VPS28, PDSS1, PGD, C8G, PTPRC, GLUD1, HRG, H2AC11, ONECUT2, IL6R, ADIPOR1, H2BC18, AMD1, HMGN1, CD4, PDLIM5,
KCTD7, CD320, PSMB7, MAPKAPK5, OXSR1, PTPRM, MICU1, DHRS4L2, SLC35A4, USPL1, RNF144A, POLR2D, AGTR1, NDN, GFPT2, SENP3-EIF4A1, IFNA16, ZMYM1, AFG3L2, CYB5R3, PIR-FIGF, SRSF8, RAB11FIP4, CLCA1, SNAPC3,
OR7E91P, CYBA, MYL12B, ATP6V0A4, ARG1, SKI, NDUFB6, ST6GALNAC2, RTP1, ODC1, XPR1, MAPK14, UBR5, CLASP2, CYP2A6, PLA2G2A, CASP7, RYK, TMX3, H2AC8, NEK11, HUWE1, CES5A, FOXA1, CDC25B,
DLG5, NME5, UCN, PRKX, CACNA2D1, ADIPOR2, TFDP3, H3C11, ZNF12, GPX4, COPS2, SEC24C, AATF, CPNE3, GZMH, HOXB6, MYBBP1A, MYBL2, AKR1A1, PTPN6, BMP3, CDS1, SNRPB, ADSS2, RGS19,
CPM, KIR2DL2, CCNB1, GBA1, TRIM26, SLC2A9, USP17L5, UBXN8, MAP3K1, IKBKB, PHB1, MINK1, SDK1, OVCA2, RFX2, SPPL2A, GFPT1, ZP3, ADH1A, MAN2A2, CAP1, PHF3, PCBP1, PARP8, FUT8,
EPCAM, LDHB, NF1, NTAN1, CDC34, NR1H3, IL21, SGK1, BCL7A, MCM3, TSG101, IGFBP5, ACAA1, OR2H1, AKR1D1, UQCRC2, BRSK2, ACACB, MSRA, KLF6, TAS1R1, MAGI1, CD46, TCL1A, MED26
